# morphogenesis of an epithelial sheet

Organism: Mus musculus
Source: miEAA, miRPathDB GO Biological process mature

microRNAs (6):
- mmu-miR-125b-2-3p
- mmu-miR-148a-3p
- mmu-miR-148b-3p
- mmu-miR-152-3p
- mmu-miR-1960
- mmu-miR-201-5p
